Glycolysis
Mus musculus, SMPDB, Enrichment Map gene sets

Identifier: SMP0087391
Note: members projected from human orthologs

Genes (10):
Eno1b Galm Gpi1 Hk1 Pfkp Pgam1 Pgam2 Pkm Slc2a1 Tpi1
